Organism: Homo sapiens
Source: GenCC gene-disease validity submissions

Genes (7):
- AMELX (amelogenin X-linked): supportive (autosomal recessive, Orphanet) PMID:23251683
- GPR68 (G protein-coupled receptor 68): supportive (autosomal recessive, Orphanet) PMID:27693231
- KLK4 (kallikrein related peptidase 4): supportive (autosomal recessive, Orphanet) PMID:21597265
- MMP20 (matrix metallopeptidase 20): supportive (autosomal recessive, Orphanet) PMID:15744043
- ODAPH (odontogenesis associated phosphoprotein): supportive (autosomal recessive, Orphanet) PMID:22901946
- SLC24A4 (solute carrier family 24 member 4): supportive (autosomal recessive, Orphanet) PMID:24621671
- WDR72 (WD repeat domain 72): supportive (autosomal recessive, Orphanet) PMID:19853237

Disease: amelogenesis imperfecta type 2
Identifier: MONDO:0015048
